Phenotype: synapsis formation variant
Species: Caenorhabditis elegans
Database: WormBase phenotype annotations
Description: Animals differ from controls in respect to the formation of paired chromosome loci.
Identifier: WBPhenotype:0002113
Parent terms: is a meiotic chromosome organization variant

Genes whose perturbation gives this phenotype (3):
- syp-3 (Synaptonemal complex protein 3): (RNAi) WBPaper00030764
- cra-1 (N-terminal acetyltransferase B complex subunit NAA25 homolog): (RNAi) WBPaper00050461
- tim-1 (Protein timeless homolog): (allele) WBPaper00005919
